Mesenchymal cells, Heart
Mus musculus, singleCellBase

Subtypes: Smooth muscle cells; Transitioning to mesenchymal cells
Papers: Single-cell transcriptomics of 20 Mouse organs creates a Tabula Muris | Single cell expression analysis reveals anatomical and cell cycle-dependent transcriptional shifts during heart development | Single-Cell RNA-Seq of the Developing Cardiac Outflow Tract Reveals Convergent Development of the Vascular Smooth Muscle Cells | Antagonistic Activities of Vegfr3/Flt4 and Notch1b Fine-tune Mechanosensitive Signaling during Zebrafish Cardiac Valvulogenesis
Tissue: Heart

Markers, PMID 30283141 (9):
Col1a1 Ddr2 Dcn Eln Acta vimentin4 Tagln5 Fn1 Col3a1

Markers, PMID 31142541 (1):
Fbln2

Markers, PMID 31365875 (2):
- Cthrc1 (collagen triple helix repeat containing 1)
- Postn (periostin, osteoblast specific factor)

Markers, PMID 32668254 (2):
Snai1, Tgfb2

Markers, PMID 32668254 (3):
- Twist1 (twist basic helix-loop-helix transcription factor 1)
- Prrx2 (paired related homeobox 2)
- Loxl1 (lysyl oxidase-like 1)
